# tRNA methyltransferase complex

Organism: Canis lupus familiaris
Source: Gene Ontology annotations
Aspect: cellular component
Evidence codes: IBA biological aspect of ancestor; IEA electronic annotation

A multimeric protein complex involved in the methylation of specific nucleotides in tRNA.

Genes annotated directly (2):
- METTL1 (methyltransferase 1, tRNA methylguanosine): part of, IBA; IEA
- WDR4 (WD repeat domain 4): part of, IBA; IEA

Genes annotated directly: part of, IEA (8):
ALKBH8 THUMPD3 TRMT112 TRMT11 BUD23 HSD17B10 TRMT10C THUMPD2

Further genes annotated to more specific terms (3):
- TRMT6 (tRNA methyltransferase 6 non-catalytic subunit)
- A0A8I3NFT6
- TRMT61A (tRNA methyltransferase 61A)

Identifier: GO:0043527
Parent terms: is a methyltransferase complex
Child terms with annotated genes: tRNA (m1A) methyltransferase complex (3); tRNA (m2G10) methyltransferase complex (1); tRNA (m7G46) methyltransferase complex (2)
